microRNA set: cholesterol metabolic process (GO:0008203)
Species: Mus musculus
Database: miEAA, GO Annotations indirect mature

microRNAs (100):
mmu-miR-758-3p, mmu-miR-1971, mmu-miR-1195, mmu-miR-5120, mmu-miR-671-5p, mmu-miR-106a-5p, mmu-miR-297b-3p, mmu-miR-466k, mmu-miR-298-5p, mmu-miR-149-5p, mmu-miR-425-5p, mmu-miR-466i-5p, mmu-miR-1194, mmu-miR-223-3p, mmu-miR-142a-5p, mmu-miR-33-5p, mmu-miR-541-5p, mmu-miR-466m-3p, mmu-miR-466i-3p, mmu-miR-1941-5p, mmu-miR-30e-5p, mmu-miR-24-3p, mmu-miR-124-3p, mmu-miR-340-3p, mmu-miR-466d-5p,
mmu-miR-706, mmu-miR-324-3p, mmu-miR-135a-5p, mmu-let-7b-5p, mmu-miR-301b-3p, mmu-miR-466e-3p, mmu-miR-29a-3p, mmu-miR-709, mmu-miR-467f, mmu-miR-1954, mmu-miR-144-3p, mmu-miR-466n-3p, mmu-miR-7b-5p, mmu-miR-3572-3p, mmu-miR-329-3p, mmu-miR-362-3p, mmu-miR-466d-3p, mmu-miR-29b-3p, mmu-miR-363-5p, mmu-miR-299a-3p, mmu-miR-5129-5p, mmu-miR-101a-3p, mmu-miR-122-5p, mmu-miR-19b-3p, mmu-miR-466p-5p,
mmu-miR-466l-5p, mmu-miR-96-5p, mmu-miR-33-3p, mmu-miR-340-5p, mmu-miR-16-5p, mmu-miR-467g, mmu-miR-26a-5p, mmu-miR-26b-5p, mmu-miR-362-5p, mmu-miR-544-3p, mmu-miR-770-3p, mmu-miR-345-3p, mmu-miR-101b-3p, mmu-miR-466a-3p, mmu-miR-3073a-5p, mmu-miR-669m-3p, mmu-miR-3089-5p, mmu-miR-29c-3p, mmu-miR-200b-3p, mmu-miR-466e-5p, mmu-miR-3090-3p, mmu-miR-125a-3p, mmu-miR-804, mmu-miR-15a-5p, mmu-miR-466o-3p,
mmu-miR-665-3p, mmu-miR-876-5p, mmu-miR-686, mmu-miR-466a-5p, mmu-miR-1981-5p, mmu-miR-1970, mmu-miR-1894-3p, mmu-miR-1199-5p, mmu-miR-433-3p, mmu-miR-1187, mmu-miR-9-5p, mmu-miR-466f-3p, mmu-miR-690, mmu-miR-1892, mmu-miR-669f-3p, mmu-miR-377-3p, mmu-miR-20a-5p, mmu-miR-1896, mmu-miR-599, mmu-miR-3059-5p, mmu-miR-491-5p, mmu-miR-17-5p, mmu-miR-470-5p, mmu-miR-181a-5p, mmu-miR-703
